Compounds and their targets, Probes & Drugs
Organism: Homo sapiens

PD136360: RHODESAIN (covalent)
PD136362: RHODESAIN (covalent)
PD136364: RHODESAIN (covalent)
PD136366: RHODESAIN (covalent)
PD136368: RHODESAIN (covalent)
PD136370: RHODESAIN (covalent)
PD136372: RHODESAIN (covalent)
PD136374: RHODESAIN (covalent)
PD136376: RHODESAIN (covalent)
PD136378: RHODESAIN (covalent)
PD136380: RHODESAIN (covalent)
PD136382: RHODESAIN (covalent)
PD136384: RHODESAIN (covalent)
PD136386: RHODESAIN (covalent)
PD136388: RHODESAIN (covalent)
PD136390: RHODESAIN (covalent)
PD136392: RHODESAIN (covalent)
PD136394: RHODESAIN (covalent)
PD136396: RHODESAIN (covalent)
PD136398: RHODESAIN (covalent)
PD136400: RHODESAIN (covalent)
PD136402: RHODESAIN (covalent)
PD136404: RHODESAIN (covalent)
PD136406: RHODESAIN (covalent)
PD136408: RHODESAIN (covalent)
PD136410: RHODESAIN (covalent)
PD136412: RHODESAIN (covalent)
PD136414: RHODESAIN (covalent)
PD136416: RHODESAIN (covalent)
PD136418: RHODESAIN (covalent)
PD136420: RHODESAIN (covalent)
PD136422: RHODESAIN (covalent)
PD136424: RHODESAIN (covalent)
PD136426: RHODESAIN (covalent)
PD136428: RHODESAIN (covalent)
PD136430: RHODESAIN (covalent)
PD136432: RHODESAIN (covalent)
PD136434: RHODESAIN (covalent)
PD136436: RHODESAIN (covalent)
PD136438: RHODESAIN (covalent)
